Drugs and their targets in the Therapeutic Target Database (DSigDB)
Organism: Homo sapiens

CHEMBL1086032: inhibitor of HRH3, KCNH2
CHEMBL257917: inhibitor of HRH3, SLC6A4
UNII-Q598HK01AO: inhibitor of HRH4
CHEMBL473662: inhibitor of HRH4
N-alpha-methylhistamine: inhibitor of HRH3; agonist of HRH4
Iodophenpropit: inhibitor of HRH4
CHEMBL594468: inhibitor of HRH4
clobenpropit: antagonist of HRH3; agonist of HRH4
6-(4-methylpiperazin-1-yl)-7H-purine: inhibitor of HRH4
A-846714: inhibitor of HRH4
CHEMBL594694: inhibitor of HRH4
CHEMBL1082938: inhibitor of HSD11B1
CHEMBL397827: inhibitor of HSD11B1
CHEMBL562534: inhibitor of HSD11B1
CHEMBL239420: inhibitor of HSD11B1
Corosolic acid: inhibitor of HSD11B1
arylsulfonylpiperazine, 24: inhibitor of HSD11B1
CHEMBL393284: inhibitor of HSD11B1
CHEMBL562684: inhibitor of HSD11B1
CHEMBL553071: inhibitor of HSD11B1
PF-915275: inhibitor of HSD11B1
CHEMBL238095: inhibitor of HSD11B1
CHEMBL562195: inhibitor of HSD11B1
CHEMBL241160: inhibitor of HSD11B1
CHEMBL239469: inhibitor of HSD11B1
Adamantan-1-yl-piperidin-1-yl-methanone: inhibitor of HSD11B1
CHEMBL601891: inhibitor of HSD11B1
T5807364: inhibitor of HSD11B1
11-keto-ursolic acid: inhibitor of HSD11B1
CHEMBL596815: inhibitor of HSD11B1
1-(1-adamantylcarbonyl)piperazine: inhibitor of HSD11B1
CHEMBL240292: inhibitor of HSD11B1
CHEMBL238187: inhibitor of HSD11B1
Adamantan-1-yl-pyrrolidin-1-yl-methanone: inhibitor of HSD11B1
Tormentic acid methyl ester: inhibitor of HSD11B1
CHEMBL560396: inhibitor of HSD11B1
CHEMBL238851: inhibitor of HSD11B1
CHEMBL238835: inhibitor of HSD11B1
CHEMBL240761: inhibitor of HSD11B1
FIG 1: inhibitor of HSD11B1
